# cytochrome biosynthetic process

Organism: Escherichia coli K-12
Source: Gene Ontology annotations
Aspect: biological process
Evidence codes: IMP mutant phenotype

The chemical reactions and pathways resulting in the formation of a cytochrome.

Genes annotated directly (2):
- cydC (heme ABC transporter subunit CydC): involved in, IMP PMID:37095238
- cydD (heme ABC transporter subunit CydD): involved in, IMP PMID:37095238

Further genes annotated to more specific terms (5):
- ccmE (periplasmic heme chaperone)
- ccmC (cytochrome c maturation protein C)
- ccmA (cytochrome c maturation protein A)
- ccmB (cytochrome c maturation protein B)
- ccmD (cytochrome c maturation protein D)

Identifier: GO:1903605
Synonyms: cytochrome anabolism; cytochrome biosynthesis; cytochrome formation; cytochrome synthesis
Parent terms: is a macromolecule biosynthetic process; is a cytochrome metabolic process
Child terms with annotated genes: cytochrome c biosynthetic process (5)
